Organism: Mus musculus
Source: miEAA, TransmiR Transcription factors precursor

microRNAs (4):
mmu-mir-6236, mmu-mir-1945, mmu-mir-7237, mmu-mir-706

microRNA set: Thap11
